microRNA set: NatC complex
Species: Homo sapiens
Database: miEAA, miRPathDB GO Cellular component mature

microRNAs (1):
- hsa-let-7a-5p
